Organism: Homo sapiens
Source: miEAA, miRWalk GO mature

microRNAs (13):
hsa-let-7b-5p, hsa-let-7c-5p, hsa-let-7f-5p, hsa-miR-193b-3p, hsa-miR-21-5p, hsa-miR-223-3p, hsa-miR-26b-5p, hsa-miR-29c-3p, hsa-miR-32-5p, hsa-miR-335-5p, hsa-miR-615-3p, hsa-miR-877-5p, hsa-miR-92a-3p

microRNA set: GO0048643 positive regulation of skeletal muscle tissue development
